Organism: Mus musculus
Source: Gene Ontology annotations
Aspect: biological process
Evidence codes: IBA biological aspect of ancestor; IDA direct assay; IEA electronic annotation; ISO sequence orthology; ISS sequence or structural similarity; TAS traceable author statement

Genes annotated directly (10):
- Taf1c: acts upstream of or within, TAS PMID:9050847 | involved in, IEA
- Polr1g: involved in, IEA
- Ubtf: involved in, IBA; ISO
- Ttf1: involved in, IDA PMID:20513429
- Taf1 (TATA-box binding protein associated factor 1): involved in, IEA
- Taf1a: acts upstream of or within, TAS PMID:9050847 | involved in, IEA
- Polr1a: involved in, IEA; ISO
- Taf1b: acts upstream of or within, TAS PMID:9050847 | involved in, IEA
- Cebpa (CCAAT/enhancer binding protein alpha): involved in, ISO; ISS
- Rrn3: involved in, IEA

Genes annotated directly: involved in, IBA (4):
Polr2f, Polr2l, Spty2d1, Ubtfl1

Further genes annotated to more specific terms (19):
Polr2e, Tbp, Polr1b, Polr1c, Smarcb1, Polr1d, Ercc3, Ercc6, Polr2k, Smarca4, Ercc2, Polr1f, Gtf2h5, Tcof1, Cavin1, Polr1e, Polr1h, Polr2h, Lipe

GO term: transcription by RNA polymerase I
The synthesis of RNA from a DNA template by RNA polymerase I (RNAP I), originating at an RNAP I promoter.
Identifier: GO:0006360
Synonyms: transcription from Pol I promoter; transcription from RNA polymerase I promoter
Parent terms: is a DNA-templated transcription
Child terms with annotated genes: transcription initiation at RNA polymerase I promoter (13); transcription elongation by RNA polymerase I (18); termination of RNA polymerase I transcription (4); nucleolar large rRNA transcription by RNA polymerase I (4)
